cellular response to inorganic substance (GO:0071241)
Rattus norvegicus, miEAA, GO Annotations indirect mature

microRNAs (1):
- rno-miR-34a-5p
